Organism: Rattus norvegicus
Source: Rat Genome Database disease ontology annotations
Evidence codes: ISO sequence orthology

Genes annotated directly (3):
- Dnm2 (dynamin 2): ISO from CTD; ISO from OMIM; ISO from ClinVar PMID:15731758
- Mfn2 (mitofusin 2): ISO from ClinVar PMID:18316077
- Scn9a (sodium voltage-gated channel alpha subunit 9): ISO from ClinVar PMID:25741868

Disease: Charcot-Marie-Tooth disease dominant intermediate B
A Charcot-Marie-Tooth disease intermediate type that has material basis in mutation in the gene encoding dynamin-2 (DNM2).
Identifier: DOID:0110197
Synonyms: Charcot-Marie-Tooth Neuropathy, Dominant Intermediate B; CMTDI1; CMTDIB; DI-CMTB; DNM2-related intermediate Charcot-Marie-Tooth neuropathy
Parent terms: is a Charcot-Marie-Tooth disease intermediate type; is a autosomal dominant disease
